GO term: nuclear polyadenylation-dependent rRNA catabolic process
Species: Canis lupus familiaris
Database: Gene Ontology annotations
Description: The chemical reactions and pathways occurring in the nucleus and resulting in the breakdown of a ribosomal RNA (rRNA) molecule, including RNA fragments released as part of processing the primary transcript into multiple mature rRNA species, initiated by the enzymatic addition of a sequence of adenylyl residues (polyadenylation) at the 3' end the target rRNA.
Identifier: GO:0071035
Parent terms: is a nuclear RNA surveillance
Aspect: biological process
Evidence codes: IBA biological aspect of ancestor; IEA electronic annotation

Genes annotated directly (2):
- EXOSC3 (exosome component 3): involved in, IEA
- EXOSC8 (exosome component 8): involved in, IEA

Genes annotated directly: involved in, IBA; IEA (5):
EXOSC10, EXOSC2, EXOSC7, EXOSC9, ZCCHC7
